WAY-651492
Homo sapiens, Probes & Drugs

Targets (10):
- CASP3 (caspase 3): biochemical pActivity 4.73
- KMT2A (lysine methyltransferase 2A): biochemical pActivity 4.45
- MEN1 (menin 1): biochemical pActivity 4.45
- NPC1 (NPC intracellular cholesterol transporter 1): biochemical pActivity 5.25
- POLB (DNA polymerase beta): biochemical pActivity 4.05
- RAB9A (RAB9A, member RAS oncogene family): biochemical pActivity 5.25
- RORC (RAR related orphan receptor C): biochemical pActivity 4.95
- SENP6 (SUMO specific peptidase 6): biochemical pActivity 4.97
- SENP7 (SUMO specific peptidase 7): biochemical pActivity 5.14
- SENP8 (SUMO peptidase family member, NEDD8 specific): biochemical pActivity 4.84
